adenosine deaminase deficiency
Saccharomyces cerevisiae S288C, Alliance of Genome Resources disease annotations

A severe combined immunodeficiency that is caused by a defective enzyme, adenosine deaminase (ADA), necessary for the breakdown of purines. Lack of ADA causes accumulation of dATP.

Identifier: DOID:5810
Synonyms: ADA; ADA deficiency; ADA-SCID; adenosine deaminase deficient severe combined immunodeficiency; adenosine deaminase-deficient severe combined immunodeficiency disease; agammaglobulinemia, Swiss type
Parent terms: is a agammaglobulinemia; is a severe combined immunodeficiency; is a purine-pyrimidine metabolic disorder
Evidence codes: IEA electronic annotation

Associated genes (1):
- AAH1 (adenine deaminase): implicated via orthology, IEA based on ADA (Hsa), Ada (Mmu)
